Transcription factor: JUNB (JunB proto-oncogene, AP-1 transcription factor subunit)
Species: Homo sapiens
Database: ChEA3 tissue library, colon
Content: genes co-expressed with the factor in samples of this tissue

Co-expressed genes (300):
IER2, DUSP1, FOS, JUN, EGR1, JUND, NR4A1, PPP1R15A, FOSB, RHOB, CSRNP1, C11orf96, SOCS3, ZFP36, OTUD1, ATF3, PER1, DUSP2, CH507-42P11.8, NFKBIA, CD69, KLF4, KLF6, KLF2, TSC22D3,
CITED2, H1-10, ZFP36L2, NFKBIZ, BTG2, PLEKHG2, PLK3, SLC25A25, DLL1, MIDN, IER5, SIK1, MYLIP, GADD45B, HSPA1A, DNAJB1, RGS1, ZC3H12A, CLDN5, LTBP4, APOLD1, GARIN4, RRAD, YPEL5, CEBPD,
TCIM, THBD, PTGDS, TNFAIP3, SFRP2, DUSP8, TULP2, UBC, RPL31P47, NPIPB3, CFD, TSPYL2, MAPK8IP3, RGCC, HSPA1B, TAMALIN, CXCL2, SOCS1, RP11-779O18.2, PIM1, PNRC1, DEPP1, MCL1, SOD3, PIM3,
TMEM259, HERPUD1, PHF1, AEBP1, GAS6, ZFP36L1, AKAP17A, NXF1, DDIT3, SRSF7, ZNF703, FBRS, MAFB, ADM, BTG1, CLK1, GADD45G, KLF11, MAN2C1, EGR3, FBLN1, EML3, HTRA3, REXO1, NFIL3,
HSPA6, NOP53, RHOT2, SNRNP70, ID4, CCL3, CBX4, RP11-231C14.4, COL14A1, JDP2, ADAMTS1, BCL3, AQP1, MGP, CXCL12, MTMR9LP, CLASRP, FAM193B, TMEM100, HEXIM1, KLF9, TUBGCP6, CCN1, NCOA7, CFAP410,
MPZ, NR1H2, PLVAP, DPPA5P4, RALGDS, H6PD, MAP1LC3B, SRF, CCDC88B, MAP3K6, BRD2, TNS2, PCED1A, BAG3, KRT24, RSPO3, CYYR1, PPP1R15B, SPRY1, MYADM, ADRA2B, COL6A2, SIN3B, RP11-475C16.1, TAF1C,
ARID5A, HBEGF, RP11-349G13.2, FHIP2B, MIB2, RASD1, TSPOAP1, QTRT1, ARRDC3, C1S, FAM107A, GRK5, STK11, FBXL14, ADAMTSL4, JMJD7-PLA2G4B, SLC38A10, NUCB1, HSPA1L, GOLGA8A, ACAP3, TPSAB1, SRSF5, C2CD4B, NPIPB5,
ZFAND5, RUSF1, AC234582.2, MAP3K11, PRIMA1, HDAC10, CXCR4, TLE1, FLOT1, STING1, COL18A1, KDM2A, IDUA, HSF4, MXRA8, COL5A3, MKNK2, KDM6B, FLYWCH1, NPEPL1, YJU2B, SLC66A2, CROCC, SGSM2, ZMIZ2,
H3-3B, RELB, D2HGDH, TPSB2, SELENOO, MAP3K8, FBLN2, PER2, GRAMD1A, ISCU, NPIPA1, NFKB2, CRACR2B, ALKBH7, CDK11A, TLE2, GSDMD, SLIT3, EHBP1L1, CCDC9, TNFRSF14, SERPING1, CLDN3, DNAJA4, MRNIP,
DDX39A, NOD1, ADAMTS10, NISCH, NRARP, LCN10, GTPBP6, PARP10, SLC25A28, GABBR1, PI16, TNXB, FOSL2, RNH1, MFAP4, TSC2, STAT5A, TYK2, DCN, IRF3, CCN5, RGS2, CCNL2, GLUL, IL1R1,
RGS5, FASTK, PNKP, IGFBP4, ERN1, REX1BD, TTLL3, SPARCL1, VPS51, MAN2A2, RXRB, IL11RA, SELENOM, SSBP4, CFAP144P2, TBC1D17, MLLT6, MAFK, NR4A2, BICRA, SERTAD1, GAK, GADD45A, LIMK2, KMT2B,
CLCN7, ENGASE, FCSK, PPP1R12C, VEGFD, PKD1P6, PIM2, KIFC2, LMF2, RPS2P5, ZNF598, GPX3, CTD-2192J16.22, EGFL8, NLRC5, COL15A1, RCAN2, KCNN4, NOTCH1, ABL1, SERPINF1, GMPPB, MMRN2, EMID1, ASTL
